Organism: Homo sapiens
Source: Probes & Drugs

Targets (5):
- ADK (adenosine kinase): biochemical pActivity 5.0
- HSPA8 (heat shock protein family A (Hsp70) member 8): biochemical pActivity 4.55
- HSF1 (heat shock transcription factor 1): cellular pActivity 5.5
- PDCD4 (programmed cell death 4): cellular pActivity 6.06
- RORC (RAR related orphan receptor C): biochemical pActivity 6.08

Compound: TUBERCIDIN
